SRD5A3-CDG
Homo sapiens, Orphanet rare diseases and associated genes

SRD5A3-CDG is a rare, non X-linked congenital disorder of glycosylation due to steroid 5 alpha reductase type 3 deficiency characterized by a highly variable phenotype typically presenting with severe visual impairment, variable ocular anomalies (such as optic nerve hypoplasia/atrophy, iris and optic nerve coloboma, congenital cataract, glaucoma), intellectual disability, cerebellar abnormalities, nystagmus, hypotonia, ataxia, and/or ichthyosiform skin lesions. Other reported manifestations include retinitis pigmentosa, kyphosis, congenital heart defects, hypertrichosis and abnormal coagulation.

Identifier: ORPHA:324737
Parent terms: is a Rare disorder with optic disc malformation; is a Disorder of multiple glycosylation; is a Congenital disorder of glycosylation with skin involvement; is a Congenital disorder of glycosylation with neurological involvement; is a Rare syndromic intellectual disability without multiple congenital anomalies/dysmorphic syndrome

Associated genes (1):
- SRD5A3 (steroid 5 alpha-reductase 3): disease-causing germline mutation(s), PMID:20637498
